Sperm flagellum
Homo sapiens, Enrichr library Jensen COMPARTMENTS

Set type: proteins located in a subcellular compartment
Resource: http://compartments.jensenlab.org/

Genes (60):
- MNS1 (meiosis specific nuclear structural 1)
- PTCHD3 (patched domain containing 3 (gene/pseudogene))
- AK8 (adenylate kinase 8)
- AKAP3 (A-kinase anchoring protein 3)
- RPGR (retinitis pigmentosa GTPase regulator)
- SEPTIN4 (septin 4)
- CATSPER4 (cation channel sperm associated 4)
- SAXO1 (stabilizer of axonemal microtubules 1)
- DEFB1 (defensin beta 1)
- HK1 (hexokinase 1)
- SLC26A3 (solute carrier family 26 member 3)
- GABARAP (GABA type A receptor-associated protein)
- ODF1 (outer dense fiber of sperm tails 1)
- GSTM3 (glutathione S-transferase mu 3)
- DDX6 (DEAD-box helicase 6)
- SQSTM1 (sequestosome 1)
- IFT172 (intraflagellar transport 172)
- CATSPERD (catsper channel auxiliary subunit delta)
- SLIRP (SRA stem-loop interacting RNA binding protein)
- SPEF2 (sperm flagellar and cilia associated 2)
- FLACC1 (flagellum associated containing coiled-coil domains 1)
- NHERF1 (NHERF family PDZ scaffold protein 1)
- TEKT3 (tektin 3)
- DNAI2 (dynein axonemal intermediate chain 2)
- ODF2 (outer dense fiber of sperm tails 2)
- IFT81 (intraflagellar transport 81)
- PGK2 (phosphoglycerate kinase 2)
- ATP2B4 (ATPase plasma membrane Ca2+ transporting 4)
- ODF4 (outer dense fiber of sperm tails 4)
- CABYR (calcium binding tyrosine phosphorylation regulated)
- KIF2A (kinesin family member 2A)
- DNAH1 (dynein axonemal heavy chain 1)
- PFKM (phosphofructokinase, muscle)
- IFT27 (intraflagellar transport 27)
- NME8 (NME/NM23 family member 8)
- PRKACA (protein kinase cAMP-activated catalytic subunit alpha)
- DYNLT4 (dynein light chain Tctex-type 4)
- SPATA6 (spermatogenesis associated 6)
- TEKT5 (tektin 5)
- ABHD2 (abhydrolase domain containing 2, acylglycerol lipase)
- AKAP4 (A-kinase anchoring protein 4)
- PACRG (parkin coregulated)
- RSPH1 (radial spoke head component 1)
- NME5 (NME/NM23 family member 5)
- ENKUR (enkurin, TRPC channel interacting protein)
- AK2 (adenylate kinase 2)
- GLIPR1L1 (GLIPR1 like 1)
- SLC26A6 (solute carrier family 26 member 6)
- DNAJB13 (DnaJ heat shock protein family (Hsp40) member B13)
- CIMAP1A (ciliary microtubule associated protein 1A)
- DRD2 (dopamine receptor D2)
- SEPTIN12 (septin 12)
- SPA17 (sperm autoantigenic protein 17)
- PGAM4 (phosphoglycerate mutase family member 4)
- DRC9 (dynein regulatory complex subunit 9)
- RNF38 (ring finger protein 38)
- CATSPERG (catsper channel auxiliary subunit gamma)
- AK1 (adenylate kinase 1)
- TXNDC8 (thioredoxin domain containing 8)
- CCR6 (C-C motif chemokine receptor 6)
